relt
Homo sapiens, Harmonizome dataset GeneRIF Biological Term Annotations

RELT tumor necrosis factor receptor. The protein encoded by this gene is a member of the TNF-receptor superfamily. This receptor is especially abundant in hematologic tissues. It has been shown to activate the NF-kappaB pathway and selectively bind TNF receptor-associated factor 1 (TRAF1). This receptor is capable of stimulating T-cell proliferation in the presence of CD3 signaling, which suggests its regulatory role in immune response. Two alternatively spliced transcript variants of this gene encoding the same protein have been reported. [provided by RefSeq, Jul 2008] (NCBI Entrez Gene Database, 84957)

Set type: biological term
Association: gene-biological term associations from literature-supported statements describing functions of genes
Measurement: association by literature curation

Genes (4):
- OXSR1 (oxidative stress responsive kinase 1)
- RELL1 (RELT like 1)
- RELL2 (RELT like 2)
- RELT (RELT TNF receptor)
